Organism: Gallus gallus
Source: Gene Ontology annotations
Aspect: biological process
Evidence codes: IBA biological aspect of ancestor; IEA electronic annotation; ISS sequence or structural similarity

Genes annotated directly (4):
- FAM83D (family with sequence similarity 83, member D): involved in, IBA
- A0A8V0ZBQ3: involved in, IBA
- FLCN (folliculin): involved in, ISS
- ROS1 (ROS proto-oncogene 1, receptor tyrosine kinase): involved in, IBA; ISS

Genes annotated directly: involved in, IEA (6):
- LAMTOR3 (late endosomal/lysosomal adaptor, MAPK and MTOR activator 3)
- GNA12 (G protein subunit alpha 12)
- LOC107050229 (glucosylceramidase-like)
- TBCK (TBC1 domain containing kinase)
- PKHD1 (polycystic kidney and hepatic disease 1 (autosomal recessive))
- TTI1 (TELO2 interacting protein 1)

Further genes annotated to more specific terms (92):
- WDR59 (WD repeat domain 59)
- MINAR1 (membrane integral NOTCH2 associated receptor 1)
- RRAGC (Ras related GTP binding C)
- WDR24 (WD repeat domain 24)
- KPTN (kaptin, actin binding protein)
- TBC1D7 (TBC1 domain family member 7)
- PREX2 (phosphatidylinositol-3,4,5-trisphosphate dependent Rac exchange factor 2)
- MAPKAPK5 (mitogen-activated protein kinase-activated protein kinase 5)
- DEPTOR (DEP domain containing MTOR-interacting protein)
- FNIP1 (folliculin interacting protein 1)
- FNIP2 (folliculin interacting protein 2)
- WAC (WW domain containing adaptor with coiled-coil)
- GATSL3 (GATS protein like 3)
- A0A8V1AFM6
- F7 (coagulation factor VII)
- HDAC3 (histone deacetylase 3)
- SESN2 (sestrin 2)
- BMT2 (base methyltransferase of 25S rRNA 2 homolog)
- RRAGA (Ras related GTP binding A)
- ENDOG (endonuclease G)
- SESN4 (sestrin 4)
- ITFG2 (integrin alpha FG-GAP repeat containing 2)
- TBK1 (TANK binding kinase 1)
- DDIT4 (DNA damage inducible transcript 4)
- SEH1L (SEH1 like nucleoporin)
- C9orf72 (C9orf72-SMCR8 complex subunit homolog)
- OTUB1 (OTU deubiquitinase, ubiquitin aldehyde binding 1)
- CLEC16A (C-type lectin domain family 16 member A)
- SESN1 (sestrin 1)
- RBX1 (ring-box 1)
- USP6 (ubiquitin specific peptidase 6)
- SMCR8 (Smith-Magenis syndrome chromosome region, candidate 8)
- TSC2 (tuberous sclerosis 2)
- EP300 (E1A binding protein p300)
- KICS2 (KICSTOR subunit 2)
- GPR137B (G protein-coupled receptor 137B)
- SESN3 (sestrin 3)
- ATM (ATM serine/threonine kinase)
- UBE3A (ubiquitin protein ligase E3A)
- DGKQ (diacylglycerol kinase theta)
- RPS6KA1 (ribosomal protein S6 kinase A1)
- PIM1 (Pim-1 proto-oncogene, serine/threonine kinase)
- SRC (SRC proto-oncogene, non-receptor tyrosine kinase)
- RPS6KB1 (ribosomal protein S6 kinase B1)
- ATP6V0C (ATPase H+ transporting V0 subunit c)
- ATP6V1D (ATPase H+ transporting V1 subunit D)
- PTK6 (protein tyrosine kinase 6)
- DEPDC5 (DEP domain containing 5)
- NPC1 (NPC intracellular cholesterol transporter 1)
- UBR1 (ubiquitin protein ligase E3 component n-recognin 1)
- HTR6 (5-hydroxytryptamine receptor 6)
- SZT2 (seizure threshold 2 homolog (mouse))
- ATXN3 (ataxin 3)
- ATP6V1A (ATPase H+ transporting V1 subunit A)
- STK11 (serine/threonine kinase 11)
- SIRT1 (sirtuin 1)
- MIOS (meiosis regulator for oocyte development)
- TMEM173 (transmembrane protein 173)
- LARS (leucyl-tRNA synthetase)
- GPR137C (G protein-coupled receptor 137C)
- MLST8 (MTOR associated protein, LST8 homolog)
- OTUD7B (OTU deubiquitinase 7B)
- CUL3 (cullin 3)
- OGT (O-linked N-acetylglucosamine (GlcNAc) transferase)
- NPRL3 (NPR3 like, GATOR1 complex subunit)
- LOC419242 (DEP domain containing MTOR-interacting protein)
- NLK (nemo like kinase)
- TNFAIP8L1 (TNF alpha induced protein 8 like 1)
- KLHL22 (kelch like family member 22)
- RNF152 (ring finger protein 152)
- LIN28A (lin-28 homolog A)
- YWHAG (tyrosine 3-monooxygenase/tryptophan 5-monooxygenase activation protein gamma)
- IFT27 (intraflagellar transport 27)
- F10 (coagulation factor X)
- F3 (coagulation factor III, tissue factor)
- RRAGD (Ras-related GTP binding D)
- GPR155 (G protein-coupled receptor 155)
- YWHAZ (tyrosine 3-monooxygenase/tryptophan 5-monooxygenase activation protein zeta)
- LAMTOR2 (late endosomal/lysosomal adaptor, MAPK and MTOR activator 2)
- ATP6V0D1 (ATPase H+ transporting V0 subunit d1)
- GATSL2 (GATS protein like 2)
- LAMTOR1 (late endosomal/lysosomal adaptor, MAPK and MTOR activator 1)
- NCKAP1L (NCK associated protein 1 like)
- DYRK3 (dual specificity tyrosine phosphorylation regulated kinase 3)
- RPTOR (regulatory associated protein of MTOR complex 1)
- PRKAA2 (protein kinase AMP-activated catalytic subunit alpha 2)
- PREX1 (phosphatidylinositol-3,4,5-trisphosphate dependent Rac exchange factor 1)
- CTNS (cystinosin, lysosomal cystine transporter)
- USP4 (ubiquitin specific peptidase 4)
- STAMBPL1 (STAM binding protein like 1)
- RELN (reelin)
- PDCD6 (programmed cell death 6)

GO term: regulation of TOR signaling
Any process that modulates the frequency, rate or extent of TOR signaling.
Identifier: GO:0032006
Synonyms: regulation of target of rapamycin signaling pathway; regulation of target of rapamycin signalling pathway; regulation of TOR signaling pathway; regulation of TOR signalling pathway
Parent terms: is a regulation of intracellular signal transduction
Regulates: regulates TOR signaling
Child terms with annotated genes: negative regulation of TOR signaling (43); positive regulation of TOR signaling (54); regulation of TORC1 signaling (71); regulation of TORC2 signaling (6)
